# histone methylation

Organism: Homo sapiens
Source: miEAA, miRPathDB GO Biological process mature

microRNAs (28):
- hsa-miR-181c-5p
- hsa-miR-497-5p
- hsa-miR-193b-3p
- hsa-miR-27b-3p
- hsa-miR-615-3p
- hsa-miR-29a-3p
- hsa-miR-186-5p
- hsa-miR-200b-3p
- hsa-miR-34a-5p
- hsa-miR-27a-3p
- hsa-miR-155-5p
- hsa-miR-708-5p
- hsa-miR-181b-5p
- hsa-miR-15b-5p
- hsa-miR-424-5p
- hsa-let-7c-5p
- hsa-miR-200a-3p
- hsa-miR-21-5p
- hsa-miR-15a-5p
- hsa-miR-30c-5p
- hsa-miR-574-3p
- hsa-miR-6838-5p
- hsa-miR-484
- hsa-miR-26a-5p
- hsa-miR-126-3p
- hsa-miR-195-5p
- hsa-miR-196b-5p
- hsa-miR-29b-3p
